Organism: Homo sapiens
Source: MSigDB 2026.2.Hs, GO biological process

Members (181):
ABL1, ADAM9, ADPRS, AGAP3, AIFM1, AKT1, AMBP, ANKZF1, APOA4, APOD, APOE, AQP1, AREG, ATM, ATOX1, ATP7A, BAK1, BECN1, BMP7, BNIP3, BTK, CA3, CAMKK2, CAPN2, CASP3,
CAT, CBX8, CCS, CD36, CDK1, CFL1, COA8, COL1A1, CRK, CRYAB, CRYGD, CYGB, CYP1B1, DDR2, DHFR, DHFRP1, DUSP1, ECT2, EDN1, EEF2, ENDOG, ERCC6L2, ERN1, FABP1, FBLN5,
FER, FOS, FOXO3, FOXP1, FOXP3, FXN, FYN, GCH1, GPR37, GPR37L1, GPX1, GSTP1, HBA1, HBA2, HBB, HDAC6, HGF, HIF1A, HMOX1, HP, HSP90AA1, HYAL1, HYAL2, IL18BP, IL18RAP,
IL6, KCNA5, KLF2, KLF4, LCN2, LRRK2, MAP1LC3A, MAP2K4, MAP3K5, MAPK13, MAPK7, MAPK8, MAPK9, MAPT, MB, MDM2, MET, MIR103A1, MIR107, MIR133A1, MIR17, MIR21, MIR34A, MIR92A1, MIRLET7B,
MMP2, MMP3, MT-ND5, MT3, MYB, NET1, NFE2L2, NOS3, NPPA, NQO1, OGG1, OSER1, PARK7, PAWR, PCNA, PDCD10, PDGFD, PDGFRA, PDK2, PEX10, PEX12, PEX13, PEX14, PEX2, PEX5,
PINK1, PJVK, PKD2, PLEKHA1, PLK3, PPEF2, PPIF, PPP5C, PRDX1, PRDX2, PRDX3, PRDX5, PRKAA1, PRKCA, PRKCD, PRNP, PTPRK, PTPRN, PXN, RACK1, RELA, RHOB, RIPK1, RIPK3, RLIG1,
ROMO1, RPS3, S100A7, SCGB1A1, SESN1, SESN2, SESN3, SETX, SIRPA, SIRT1, SLC8A1, SOD1, SOD2, SOD3, SRC, STK25, TACR1, TET1, TNFAIP3, TOP2B, TPM1, TRAP1, TRPA1, TRPM2, TXN,
TXNIP, TXNRD2, UCP1, UCP2, UCP3, ZNF580

Set: GOBP_RESPONSE_TO_REACTIVE_OXYGEN_SPECIES
response to reactive oxygen species
Exact source: GO:0000302
